Organism: Mus musculus
Source: MSigDB 2026.2.Mm, Mammalian Phenotype Ontology

Members (6):
Ninl, Ociad1, Ifng, Chordc1, Tnfaip3, Zfand2b

Gene set: MP_ABNORMAL_MYELOID_CELL_NUMBER_IN_BONE_MARROW
any anomaly in the number of CD45+ CD11b+ GR1- myeloid cells in the bone marrow
Exact source: MP:0013413
